Thrombotic thrombocytopenic purpura congenital
Homo sapiens, Enrichr library Rare Diseases AutoRIF Gene Lists

Set type: genes associated with a disease
Resource: https://amp.pharm.mssm.edu/geneshot/

Genes (36):
TNF, DGKE, C5, MANEA, POLE, AGA, G6PD, CFB, NMU, ADAMTS13, BAX, GALE, CFI, CIC, CD46, TTPA, FURIN, MYH9, C3, F8, CFH, PGD, KIT, CFHR3, THBS1,
ARC, HP, TYR, CFHR1, TPO, SPZ1, ABO, PF4, VWF, MSC, CTH
